Organism: Canis lupus familiaris
Source: Gene Ontology annotations
Aspect: biological process
Evidence codes: IEA electronic annotation

Genes annotated directly: involved in, IEA (4):
- DMRT1 (doublesex and mab-3 related transcription factor 1)
- SIX4 (SIX homeobox 4)
- MIR455 (microRNA mir-455)
- DMRT3 (doublesex and mab-3 related transcription factor 3)

Complexes and other annotated entities (1):
- familiaris (dog) Cfa-Mir-455-v2_pre stem-loop: involved in, IEA

Further genes annotated to more specific terms (52):
A0A8I3N5M8, A0A8I3NGL4, A0A8I3QCN3, A0A8I3S364, A0A8I3S664, ACE, ADAM18, ADAM1A, ADAM2, ADAM20, ADAM21, ADAM29, AMH, AR, BIK, COL9A3, DNAAF11, FGF9, FSHR, GATA1, GATA3, GATA4, GATA6, GJA1, ING2,
INHBA, KIT, KITLG, LHCGR, LHFPL2, LOC119869018, LOC119872887, LOC119876498, LOC119877581, LOC475575, LOC482849, LOC486076, LOC607729, NKX3-1, RAB13, RARA, REN, SOX9, SRD5A1, SRD5A2, TFAP2C, TGFB2, UTF1, WNT2B, WNT5A,
WT1, ZFP42

GO term: male sex differentiation
The establishment of the sex of a male organism by physical differentiation.
Identifier: GO:0046661
Parent terms: is a sex differentiation; part of multicellular organism development
Child terms with annotated genes: Mullerian duct regression (1); development of primary male sexual characteristics (53)
